Organism: Homo sapiens
Source: miEAA, GO Annotations indirect mature

microRNAs (267):
hsa-miR-101-3p, hsa-miR-106b-5p, hsa-miR-1178-5p, hsa-miR-1199-5p, hsa-miR-1207-5p, hsa-miR-1233-5p, hsa-miR-126-5p, hsa-miR-1264, hsa-miR-1272, hsa-miR-1273h-5p, hsa-miR-1275, hsa-miR-128-3p, hsa-miR-129-5p, hsa-miR-1293, hsa-miR-1304-3p, hsa-miR-132-3p, hsa-miR-137-3p, hsa-miR-139-5p, hsa-miR-143-3p, hsa-miR-144-3p, hsa-miR-145-5p, hsa-miR-146a-3p, hsa-miR-146b-3p, hsa-miR-148b-3p, hsa-miR-153-3p,
hsa-miR-155-5p, hsa-miR-15a-5p, hsa-miR-15b-5p, hsa-miR-16-5p, hsa-miR-183-5p, hsa-miR-18a-5p, hsa-miR-195-5p, hsa-miR-1976, hsa-miR-200c-5p, hsa-miR-21-5p, hsa-miR-2110, hsa-miR-216a-3p, hsa-miR-218-5p, hsa-miR-224-3p, hsa-miR-26a-5p, hsa-miR-27a-3p, hsa-miR-27b-3p, hsa-miR-296-3p, hsa-miR-299-3p, hsa-miR-301a-5p, hsa-miR-301b-5p, hsa-miR-30b-3p, hsa-miR-30c-1-3p, hsa-miR-30c-2-3p, hsa-miR-30c-5p,
hsa-miR-30d-5p, hsa-miR-3120-5p, hsa-miR-3122, hsa-miR-3143, hsa-miR-3148, hsa-miR-3150a-5p, hsa-miR-3150b-5p, hsa-miR-3160-3p, hsa-miR-3183, hsa-miR-3184-3p, hsa-miR-3202, hsa-miR-320a-3p, hsa-miR-328-5p, hsa-miR-338-5p, hsa-miR-339-5p, hsa-miR-33a-5p, hsa-miR-34a-5p, hsa-miR-3606-3p, hsa-miR-3619-3p, hsa-miR-363-5p, hsa-miR-3651, hsa-miR-3658, hsa-miR-3675-3p, hsa-miR-3680-3p, hsa-miR-3681-3p,
hsa-miR-3689a-3p, hsa-miR-3689b-3p, hsa-miR-3689c, hsa-miR-3690, hsa-miR-370-3p, hsa-miR-374c-5p, hsa-miR-376c-3p, hsa-miR-3912-3p, hsa-miR-3913-5p, hsa-miR-3921, hsa-miR-3938, hsa-miR-410-3p, hsa-miR-421, hsa-miR-424-5p, hsa-miR-425-3p, hsa-miR-4254, hsa-miR-4265, hsa-miR-4268, hsa-miR-4271, hsa-miR-4296, hsa-miR-4303, hsa-miR-431-5p, hsa-miR-4322, hsa-miR-4325, hsa-miR-4330,
hsa-miR-4421, hsa-miR-4426, hsa-miR-4446-3p, hsa-miR-4447, hsa-miR-4448, hsa-miR-4472, hsa-miR-4477a, hsa-miR-448, hsa-miR-4480, hsa-miR-4483, hsa-miR-4487, hsa-miR-4492, hsa-miR-4496, hsa-miR-4498, hsa-miR-4505, hsa-miR-450a-1-3p, hsa-miR-450b-5p, hsa-miR-4524a-5p, hsa-miR-4524b-5p, hsa-miR-4525, hsa-miR-4528, hsa-miR-4635, hsa-miR-4643, hsa-miR-4647, hsa-miR-4648,
hsa-miR-4651, hsa-miR-4653-5p, hsa-miR-4654, hsa-miR-4662a-5p, hsa-miR-4662b, hsa-miR-4665-5p, hsa-miR-4672, hsa-miR-4684-5p, hsa-miR-4694-3p, hsa-miR-4709-5p, hsa-miR-4719, hsa-miR-4720-3p, hsa-miR-4723-3p, hsa-miR-4723-5p, hsa-miR-4725-3p, hsa-miR-4729, hsa-miR-4738-3p, hsa-miR-4747-5p, hsa-miR-4763-3p, hsa-miR-4764-5p, hsa-miR-4769-5p, hsa-miR-4773, hsa-miR-4776-5p, hsa-miR-4795-3p, hsa-miR-4804-3p,
hsa-miR-483-3p, hsa-miR-485-3p, hsa-miR-491-5p, hsa-miR-495-3p, hsa-miR-497-5p, hsa-miR-499b-5p, hsa-miR-5001-5p, hsa-miR-5002-5p, hsa-miR-5010-5p, hsa-miR-503-5p, hsa-miR-507, hsa-miR-5087, hsa-miR-5089-5p, hsa-miR-510-3p, hsa-miR-513a-3p, hsa-miR-513a-5p, hsa-miR-513c-3p, hsa-miR-5195-5p, hsa-miR-5196-5p, hsa-miR-522-3p, hsa-miR-539-3p, hsa-miR-542-5p, hsa-miR-543, hsa-miR-545-5p, hsa-miR-548aa,
hsa-miR-548ap-3p, hsa-miR-548at-3p, hsa-miR-548av-3p, hsa-miR-548ay-3p, hsa-miR-548c-3p, hsa-miR-548g-3p, hsa-miR-548t-3p, hsa-miR-550a-3p, hsa-miR-557, hsa-miR-558, hsa-miR-5589-5p, hsa-miR-5688, hsa-miR-5689, hsa-miR-569, hsa-miR-5692a, hsa-miR-5698, hsa-miR-5699-3p, hsa-miR-5700, hsa-miR-5787, hsa-miR-582-3p, hsa-miR-582-5p, hsa-miR-589-3p, hsa-miR-591, hsa-miR-593-3p, hsa-miR-599,
hsa-miR-605-5p, hsa-miR-6074, hsa-miR-608, hsa-miR-625-5p, hsa-miR-646, hsa-miR-6507-5p, hsa-miR-6512-5p, hsa-miR-6513-5p, hsa-miR-655-3p, hsa-miR-656-3p, hsa-miR-671-5p, hsa-miR-6731-5p, hsa-miR-6745, hsa-miR-6751-3p, hsa-miR-6751-5p, hsa-miR-6752-5p, hsa-miR-6756-5p, hsa-miR-6759-5p, hsa-miR-6760-5p, hsa-miR-6766-5p, hsa-miR-6768-5p, hsa-miR-6769b-3p, hsa-miR-6772-3p, hsa-miR-6776-5p, hsa-miR-6778-5p,
hsa-miR-6779-5p, hsa-miR-6780a-5p, hsa-miR-6780b-5p, hsa-miR-6781-5p, hsa-miR-6782-5p, hsa-miR-6788-5p, hsa-miR-6795-5p, hsa-miR-6796-5p, hsa-miR-6801-5p, hsa-miR-6803-5p, hsa-miR-6817-3p, hsa-miR-6818-3p, hsa-miR-6838-5p, hsa-miR-6842-5p, hsa-miR-6865-3p, hsa-miR-6870-5p, hsa-miR-6873-3p, hsa-miR-6877-5p, hsa-miR-6878-5p, hsa-miR-6885-5p, hsa-miR-6887-5p, hsa-miR-6892-3p, hsa-miR-6893-3p, hsa-miR-6895-3p, hsa-miR-7-1-3p,
hsa-miR-7-2-3p, hsa-miR-7109-5p, hsa-miR-7110-3p, hsa-miR-7110-5p, hsa-miR-7111-5p, hsa-miR-760, hsa-miR-762, hsa-miR-7977, hsa-miR-8085, hsa-miR-8485, hsa-miR-887-5p, hsa-miR-889-3p, hsa-miR-92a-2-5p, hsa-miR-92a-3p, hsa-miR-93-3p, hsa-miR-942-5p, hsa-miR-96-3p

microRNA set: positive regulation of mammary gland epithelial cell proliferation (GO:0033601)
